Organism: Macaca mulatta
Source: Gene Ontology annotations
Aspect: biological process
Evidence codes: IEA electronic annotation

Genes annotated directly: involved in, IEA (5):
- LSM14B (LSM family member 14B)
- EDN1 (endothelin 1)
- NPR2 (natriuretic peptide receptor 2)
- EDNRA (endothelin receptor type A)
- NPPC (natriuretic peptide C)

GO term: meiotic cell cycle process involved in oocyte maturation
Any meiotic cell cycle process that is involved in oocyte maturation.
Identifier: GO:1903537
Parent terms: is a meiotic cell cycle process; part of oocyte maturation
